# diaphragm development (GO:0060539)

Organism: Homo sapiens
Source: miEAA, GO Annotations indirect mature

microRNAs (126):
hsa-miR-1234-3p hsa-miR-1236-3p hsa-miR-124-3p hsa-miR-1255a hsa-miR-1255b-5p hsa-miR-1265 hsa-miR-1266-3p hsa-miR-1285-3p hsa-miR-1292-3p hsa-miR-155-3p hsa-miR-15a-5p hsa-miR-16-5p hsa-miR-181a-2-3p hsa-miR-181a-5p hsa-miR-1827 hsa-miR-185-5p hsa-miR-191-5p hsa-miR-192-5p hsa-miR-193a-5p hsa-miR-193b-3p hsa-miR-196a-3p hsa-miR-21-5p hsa-miR-212-3p hsa-miR-212-5p hsa-miR-215-5p
hsa-miR-2276-5p hsa-miR-2392 hsa-miR-2467-3p hsa-miR-302b-5p hsa-miR-302d-5p hsa-miR-3123 hsa-miR-3150b-3p hsa-miR-3156-3p hsa-miR-3187-5p hsa-miR-3189-3p hsa-miR-335-3p hsa-miR-335-5p hsa-miR-33a-3p hsa-miR-340-3p hsa-miR-3613-3p hsa-miR-3685 hsa-miR-3692-3p hsa-miR-371a-5p hsa-miR-371b-5p hsa-miR-372-5p hsa-miR-373-5p hsa-miR-3929 hsa-miR-3976 hsa-miR-4252 hsa-miR-4301
hsa-miR-4306 hsa-miR-4436b-5p hsa-miR-4445-3p hsa-miR-4445-5p hsa-miR-4478 hsa-miR-4637 hsa-miR-4644 hsa-miR-4649-3p hsa-miR-4712-3p hsa-miR-4721 hsa-miR-4722-5p hsa-miR-4742-3p hsa-miR-4755-3p hsa-miR-4764-3p hsa-miR-4784 hsa-miR-4793-3p hsa-miR-4793-5p hsa-miR-483-3p hsa-miR-485-5p hsa-miR-486-5p hsa-miR-492 hsa-miR-494-3p hsa-miR-498-5p hsa-miR-499b-5p hsa-miR-5003-5p
hsa-miR-5006-5p hsa-miR-500b-3p hsa-miR-502-5p hsa-miR-508-5p hsa-miR-5088-5p hsa-miR-510-3p hsa-miR-5186 hsa-miR-5189-5p hsa-miR-532-3p hsa-miR-539-5p hsa-miR-548al hsa-miR-562 hsa-miR-5696 hsa-miR-579-3p hsa-miR-586 hsa-miR-612 hsa-miR-616-5p hsa-miR-635 hsa-miR-642a-5p hsa-miR-6509-3p hsa-miR-6512-3p hsa-miR-661 hsa-miR-664b-3p hsa-miR-665 hsa-miR-668-3p
hsa-miR-6720-5p hsa-miR-6735-3p hsa-miR-6758-5p hsa-miR-6774-5p hsa-miR-6777-3p hsa-miR-6808-5p hsa-miR-6827-3p hsa-miR-6849-3p hsa-miR-6856-5p hsa-miR-6860 hsa-miR-6884-5p hsa-miR-6888-5p hsa-miR-6892-3p hsa-miR-6893-5p hsa-miR-7107-5p hsa-miR-7152-5p hsa-miR-7159-3p hsa-miR-7160-5p hsa-miR-766-3p hsa-miR-7703 hsa-miR-8068 hsa-miR-8485 hsa-miR-877-3p hsa-miR-891b hsa-miR-939-3p
hsa-miR-940
